Compound: diiodotyrosine
Species: Homo sapiens
Database: Probes & Drugs

Targets (6):
- FFP: biochemical pActivity 4.2
- RECQL (RecQ like helicase): biochemical pActivity 4.45
- ALDH1A1 (aldehyde dehydrogenase 1 family member A1): biochemical pActivity 4.95
- RGS12 (regulator of G protein signaling 12): biochemical pActivity 5.55
- MAPT (microtubule associated protein tau): biochemical pActivity 4.47
- TDP1 (tyrosyl-DNA phosphodiesterase 1): biochemical pActivity 4.9
